Organism: Homo sapiens
Source: ChEA3 tissue library, innate immunity
Content: genes co-expressed with the factor in samples of this tissue

Co-expressed genes (300):
BRD3, SAMD15, SEMA4F, TSPYL3, PRLHR, GSTM2, UPK1B, PLEKHB1, ABCA11P, RAB40A, MLIP, BMP3, RP11-257K9.8, GPR26, FNDC9, OR7E59P, DDX25, ETF1P2, RP11-208P4.1, NIFKP4, EEF1DP4, AK4P2, HMGN1P35, RBM20, HOGA1,
RP11-100G15.12, KLF17, SSX2, RP4-809F18.1, SMYD4, RP11-117N2.2, ALB, ZNF248, PCDHGA3, AC013399.3, RP11-301G19.2, RP11-373N22.4, BNIP3P8, RP11-288C17.1, AC011431.1, RP11-325L12.5, KATNBL1P3, RP11-277I20.2, FCF1P1, AC130709.1, RP11-144C15.1, OR7A19P, DDX18P1, PRSS29P, CHST4,
NPM1P11, RP11-91P24.3, CYP4A22, RP11-29O13.1, RP11-343C2.7, ZNF560, PTTG1P1, HNRNPCP7, RP3-465N24.5, PCDHGB8P, STMN1P1, MYLK4, RP11-277I20.3, KCNC2, ZNF239, CYP27C1, RP11-451F14.1, LCA5L, AFP, RAD17P2, DNAI7, AC016549.1, CLUHP3, LRP2BP, SRSF9P1,
RP4-631H13.6, FAM78B, PHB1P3, SSX2B, RP11-74C1.2, KLK11, PRDM5, TEX13C, SLC2A11, PCDHAC2, LYPD8, MTA3, RP4-701O16.5, FAM9B, MDM4, FKBP9P1, AC079199.2, POPDC1, SERBP1P3, RPL12P44, TRPM3, RP11-760D2.13, NMUR1, VWA5B1, SCB-64M4.1,
CTD-2299E8.1, AC233755.1, PAAF1, ARMC10P1, OPN1SW, CCDC196, IQCF1, SNCB, NOXRED1, ARL17B, CTD-2554C21.2, CFAP221, CACNG2, GCFC2, GOLGA6L1, DMKN, ALOX12P1, SLC22A10, CABP4, CSTL1, CYP3A43, SAXO6, FAM227A, RPS15AP1, ZFP42,
ASB4, DNAH2, CFAP97D1, ZC3H12B, TSGA13, NOX4, WDR35, PPP1R12B, BCAN, ZNF233, IKZF3, STX7, OLFML1, RGS17, NPAP1, AC068044.1, IMMP1L, APOC4, ZNF135, MOBP, FUT5, CHCHD3P3, ZNF726, ZNF665, PCDHB11,
RPGRIP1L, AL353662.1, C1QTNF6, CTC1, EXOC6, OR8S1, OR7D2, NLRP8, TMEM40, RP11-823P9.3, PATJ, RP11-111F5.5, CA14, RP11-163E9.1, SPIRE2, FUT8, MIOX, LINC03042, CSPG4P12, OSGEPL1, RPSAP74, CYP4B1, ZNF99, MTCO3P21, CTD-3105H18.18,
CSTPP1, HSP90AB7P, GTF2IRD2, SLC5A5, SUN3, RP11-9J18.1, RP11-835E18.4, MYCBPAP, CASQ2, FILIP1, PON1, HUNK, LURAP1, RP11-462B18.1, SEC14L6, CSRP3, DISP2, PLCD4, KCNK3, GDF5-AS1, GTF2IRD2B, SLC34A2, RP1-308E4.1, SLCO1A2, GALR1,
ZNF568, POLN, TUNAR, CBX3P2, ACAP1, CTB-167G5.6, EML6, MIDEAS, GRM6, FAM161A, RP11-383G6.4, RP11-473P24.2, FBXO17, KIR3DX1, RIMKLA, ACP7, MBD5, ZNF667, RPL21P135, ATP10B, CALM2P2, ZNF483, TRMT9B, CACNA1A, PROM2,
RNFT2, CCDC83, TBX6, THAP6, PGCKA1, AIF1L, JAKMIP3, TSSK2, RP4-682C21.2, PSMG4, B3GALT1, SENP7, EFCAB6, IFT22, ZNF793, LRRC10, PRKG2, FGD5P1, CIBAR2, AC002429.5, AL365202.1, NWD1, AP005901.1, DNAJC24, SERPINA10,
PLEKHH3, SCAI, GABRG3, EYS, SEC22A, KCNH5, EPC1, RPS4XP2, RTKN2, OR51E2, SLC26A8, ZNF273, ABRAXAS1, HYKK, ZNF529, ZNF37BP, ANKRD23, EFHC1, DNAH10OS, RUFY2, ZBTB8A, CTB-50L17.14, ZNF471, PRDM16, YWHAQP5,
IL5RA, BNIP3P28, RP11-313J2.1, CNGB1, WDR31, GLB1L3, CFAP107, ZNF445, RP1-228H13.1, RP11-226E21.4, KCNA7, PLA2R1, C2orf15, FAM153CP, UGT2A1, ANGPT4, ADRA1A, NME7, ODAD1, RP11-526D8.11, RP11-111M22.2, VSTM4, RP11-551L14.4, RWDD4, ZNF829

Transcription factor: ZNF660 (zinc finger protein 660)
